Organism: Mus musculus
Source: Enrichr library miRTarBase 2017
Set type: experimentally supported targets of a microRNA
Resource: http://mirtarbase.mbc.nctu.edu.tw/

Genes (16):
ACSM2A, Ago4, Atm, Camk1d, Cd1d1, Gnb4, Ncan, Nceh1, Pdxk, Pigr, Plekhf2, Rnf170, Slc1a2, Tmem106a, Vps33b, Zfhx3

Set: mmu-miR-542-3p
